Organism: Homo sapiens
Source: miEAA, GO Annotations indirect mature

microRNAs (1428):
hsa-let-7a-3p, hsa-let-7a-5p, hsa-let-7b-3p, hsa-let-7b-5p, hsa-let-7c-5p, hsa-let-7d-5p, hsa-let-7e-5p, hsa-let-7f-1-3p, hsa-let-7f-2-3p, hsa-let-7f-5p, hsa-let-7g-5p, hsa-let-7i-5p, hsa-miR-1-3p, hsa-miR-1-5p, hsa-miR-100-3p, hsa-miR-100-5p, hsa-miR-101-3p, hsa-miR-101-5p, hsa-miR-103a-2-5p, hsa-miR-103a-3p, hsa-miR-106a-3p, hsa-miR-106a-5p, hsa-miR-106b-3p, hsa-miR-106b-5p, hsa-miR-107,
hsa-miR-10a-5p, hsa-miR-10b-3p, hsa-miR-10b-5p, hsa-miR-1178-3p, hsa-miR-1179, hsa-miR-1180-3p, hsa-miR-1182, hsa-miR-1183, hsa-miR-1185-1-3p, hsa-miR-1185-2-3p, hsa-miR-1185-5p, hsa-miR-1193, hsa-miR-1200, hsa-miR-1207-5p, hsa-miR-122-3p, hsa-miR-122-5p, hsa-miR-1224-3p, hsa-miR-1225-3p, hsa-miR-1226-3p, hsa-miR-1227-3p, hsa-miR-1228-3p, hsa-miR-1228-5p, hsa-miR-1229-3p, hsa-miR-122b-5p, hsa-miR-1233-3p,
hsa-miR-1233-5p, hsa-miR-1234-3p, hsa-miR-1236-3p, hsa-miR-1237-3p, hsa-miR-1237-5p, hsa-miR-124-3p, hsa-miR-1243, hsa-miR-1244, hsa-miR-1246, hsa-miR-1247-3p, hsa-miR-1248, hsa-miR-1249-5p, hsa-miR-1250-3p, hsa-miR-1252-3p, hsa-miR-1252-5p, hsa-miR-1253, hsa-miR-1255a, hsa-miR-1255b-2-3p, hsa-miR-1255b-5p, hsa-miR-125a-3p, hsa-miR-125a-5p, hsa-miR-125b-1-3p, hsa-miR-125b-2-3p, hsa-miR-125b-5p, hsa-miR-126-3p,
hsa-miR-126-5p, hsa-miR-1260a, hsa-miR-1260b, hsa-miR-1262, hsa-miR-1264, hsa-miR-1265, hsa-miR-1266-5p, hsa-miR-127-3p, hsa-miR-127-5p, hsa-miR-1270, hsa-miR-1271-5p, hsa-miR-1272, hsa-miR-1273h-5p, hsa-miR-1275, hsa-miR-1277-3p, hsa-miR-1277-5p, hsa-miR-1278, hsa-miR-1279, hsa-miR-128-1-5p, hsa-miR-128-2-5p, hsa-miR-128-3p, hsa-miR-1284, hsa-miR-1285-3p, hsa-miR-1285-5p, hsa-miR-1286,
hsa-miR-1287-5p, hsa-miR-129-2-3p, hsa-miR-129-5p, hsa-miR-1290, hsa-miR-1291, hsa-miR-1293, hsa-miR-1294, hsa-miR-1295b-5p, hsa-miR-1296-3p, hsa-miR-1296-5p, hsa-miR-1297, hsa-miR-1298-5p, hsa-miR-1303, hsa-miR-1304-3p, hsa-miR-1304-5p, hsa-miR-1305, hsa-miR-1306-5p, hsa-miR-1307-3p, hsa-miR-130a-3p, hsa-miR-130a-5p, hsa-miR-130b-3p, hsa-miR-132-3p, hsa-miR-1321, hsa-miR-1322, hsa-miR-1324,
hsa-miR-133a-3p, hsa-miR-133b, hsa-miR-134-5p, hsa-miR-1343-3p, hsa-miR-1343-5p, hsa-miR-135a-5p, hsa-miR-135b-3p, hsa-miR-135b-5p, hsa-miR-136-5p, hsa-miR-137-3p, hsa-miR-138-1-3p, hsa-miR-138-5p, hsa-miR-139-3p, hsa-miR-139-5p, hsa-miR-140-5p, hsa-miR-141-3p, hsa-miR-141-5p, hsa-miR-142-3p, hsa-miR-142-5p, hsa-miR-143-3p, hsa-miR-143-5p, hsa-miR-144-3p, hsa-miR-144-5p, hsa-miR-145-5p, hsa-miR-1468-3p,
hsa-miR-146a-3p, hsa-miR-146a-5p, hsa-miR-146b-5p, hsa-miR-1470, hsa-miR-147a, hsa-miR-148a-3p, hsa-miR-148a-5p, hsa-miR-148b-3p, hsa-miR-148b-5p, hsa-miR-149-3p, hsa-miR-149-5p, hsa-miR-150-3p, hsa-miR-150-5p, hsa-miR-151a-3p, hsa-miR-151a-5p, hsa-miR-152-3p, hsa-miR-153-5p, hsa-miR-1537-3p, hsa-miR-154-3p, hsa-miR-154-5p, hsa-miR-155-3p, hsa-miR-155-5p, hsa-miR-15a-3p, hsa-miR-15a-5p, hsa-miR-15b-3p,
hsa-miR-15b-5p, hsa-miR-16-1-3p, hsa-miR-16-2-3p, hsa-miR-16-5p, hsa-miR-17-3p, hsa-miR-17-5p, hsa-miR-181a-2-3p, hsa-miR-181a-5p, hsa-miR-181b-5p, hsa-miR-181c-5p, hsa-miR-181d-5p, hsa-miR-182-5p, hsa-miR-1825, hsa-miR-1827, hsa-miR-183-5p, hsa-miR-184, hsa-miR-185-5p, hsa-miR-186-3p, hsa-miR-186-5p, hsa-miR-188-5p, hsa-miR-18a-3p, hsa-miR-18a-5p, hsa-miR-18b-5p, hsa-miR-1909-3p, hsa-miR-190a-3p,
hsa-miR-191-5p, hsa-miR-1910-3p, hsa-miR-1912-3p, hsa-miR-1913, hsa-miR-1914-5p, hsa-miR-1915-3p, hsa-miR-192-3p, hsa-miR-192-5p, hsa-miR-193a-3p, hsa-miR-193a-5p, hsa-miR-193b-3p, hsa-miR-193b-5p, hsa-miR-194-3p, hsa-miR-195-3p, hsa-miR-195-5p, hsa-miR-196a-3p, hsa-miR-196a-5p, hsa-miR-196b-3p, hsa-miR-196b-5p, hsa-miR-197-3p, hsa-miR-1972, hsa-miR-1976, hsa-miR-199a-3p, hsa-miR-199a-5p, hsa-miR-199b-5p,
hsa-miR-19a-3p, hsa-miR-19a-5p, hsa-miR-19b-1-5p, hsa-miR-19b-2-5p, hsa-miR-19b-3p, hsa-miR-200a-3p, hsa-miR-200a-5p, hsa-miR-200b-3p, hsa-miR-200b-5p, hsa-miR-200c-3p, hsa-miR-200c-5p, hsa-miR-202-3p, hsa-miR-203a-3p, hsa-miR-203b-3p, hsa-miR-204-5p, hsa-miR-205-3p, hsa-miR-205-5p, hsa-miR-2052, hsa-miR-2054, hsa-miR-206, hsa-miR-208a-3p, hsa-miR-208a-5p, hsa-miR-208b-3p, hsa-miR-208b-5p, hsa-miR-20a-5p,
hsa-miR-20b-5p, hsa-miR-21-5p, hsa-miR-210-3p, hsa-miR-211-5p, hsa-miR-2110, hsa-miR-2113, hsa-miR-2115-3p, hsa-miR-2116-5p, hsa-miR-212-3p, hsa-miR-212-5p, hsa-miR-214-3p, hsa-miR-214-5p, hsa-miR-215-5p, hsa-miR-216a-3p, hsa-miR-216a-5p, hsa-miR-217-5p, hsa-miR-218-1-3p, hsa-miR-218-5p, hsa-miR-219a-5p, hsa-miR-219b-3p, hsa-miR-22-3p, hsa-miR-22-5p, hsa-miR-221-3p, hsa-miR-221-5p, hsa-miR-222-3p,
hsa-miR-223-3p, hsa-miR-223-5p, hsa-miR-224-3p, hsa-miR-224-5p, hsa-miR-2276-3p, hsa-miR-2276-5p, hsa-miR-2355-5p, hsa-miR-2392, hsa-miR-23a-3p, hsa-miR-23b-3p, hsa-miR-23c, hsa-miR-24-3p, hsa-miR-2467-3p, hsa-miR-25-3p, hsa-miR-25-5p, hsa-miR-2682-3p, hsa-miR-2682-5p, hsa-miR-26a-1-3p, hsa-miR-26a-5p, hsa-miR-26b-5p, hsa-miR-27a-3p, hsa-miR-27a-5p, hsa-miR-27b-3p, hsa-miR-27b-5p, hsa-miR-28-3p,
hsa-miR-28-5p, hsa-miR-296-3p, hsa-miR-296-5p, hsa-miR-297, hsa-miR-298, hsa-miR-299-3p, hsa-miR-299-5p, hsa-miR-29a-3p, hsa-miR-29a-5p, hsa-miR-29b-3p, hsa-miR-29c-3p, hsa-miR-300, hsa-miR-301a-3p, hsa-miR-301b-3p, hsa-miR-302a-3p, hsa-miR-302a-5p, hsa-miR-302b-3p, hsa-miR-302b-5p, hsa-miR-302c-3p, hsa-miR-302d-3p, hsa-miR-302d-5p, hsa-miR-302e, hsa-miR-302f, hsa-miR-3064-5p, hsa-miR-3065-3p,
hsa-miR-3065-5p, hsa-miR-3074-3p, hsa-miR-3074-5p, hsa-miR-30a-3p, hsa-miR-30a-5p, hsa-miR-30b-3p, hsa-miR-30b-5p, hsa-miR-30c-1-3p, hsa-miR-30c-2-3p, hsa-miR-30c-5p, hsa-miR-30d-3p, hsa-miR-30d-5p, hsa-miR-30e-3p, hsa-miR-30e-5p, hsa-miR-3117-5p, hsa-miR-3118, hsa-miR-3120-5p, hsa-miR-3121-3p, hsa-miR-3122, hsa-miR-3125, hsa-miR-3126-5p, hsa-miR-3128, hsa-miR-3129-3p, hsa-miR-3133, hsa-miR-3135b,
hsa-miR-3139, hsa-miR-3140-3p, hsa-miR-3145-3p, hsa-miR-3145-5p, hsa-miR-3148, hsa-miR-3150a-3p, hsa-miR-3150b-3p, hsa-miR-3152-3p, hsa-miR-3153, hsa-miR-3154, hsa-miR-3156-5p, hsa-miR-3157-5p, hsa-miR-3159, hsa-miR-3160-3p, hsa-miR-3161, hsa-miR-3163, hsa-miR-3165, hsa-miR-3167, hsa-miR-3168, hsa-miR-3169, hsa-miR-3170, hsa-miR-3171, hsa-miR-3173-3p, hsa-miR-3175, hsa-miR-3178,
hsa-miR-3180-5p, hsa-miR-3182, hsa-miR-3183, hsa-miR-3184-5p, hsa-miR-3185, hsa-miR-3187-3p, hsa-miR-3187-5p, hsa-miR-3188, hsa-miR-3189-3p, hsa-miR-3189-5p, hsa-miR-3190-5p, hsa-miR-3199, hsa-miR-32-3p, hsa-miR-32-5p, hsa-miR-3201, hsa-miR-3202, hsa-miR-320a-3p, hsa-miR-320b, hsa-miR-323a-3p, hsa-miR-324-3p, hsa-miR-324-5p, hsa-miR-326, hsa-miR-328-3p, hsa-miR-329-3p, hsa-miR-329-5p,
hsa-miR-330-3p, hsa-miR-330-5p, hsa-miR-331-3p, hsa-miR-331-5p, hsa-miR-335-3p, hsa-miR-335-5p, hsa-miR-338-3p, hsa-miR-339-5p, hsa-miR-33a-3p, hsa-miR-33a-5p, hsa-miR-33b-3p, hsa-miR-33b-5p, hsa-miR-340-3p, hsa-miR-340-5p, hsa-miR-342-3p, hsa-miR-342-5p, hsa-miR-346, hsa-miR-34a-3p, hsa-miR-34a-5p, hsa-miR-34b-3p, hsa-miR-34b-5p, hsa-miR-34c-5p, hsa-miR-3529-3p, hsa-miR-3529-5p, hsa-miR-3605-5p,
hsa-miR-3606-5p, hsa-miR-3609, hsa-miR-361-5p, hsa-miR-3611, hsa-miR-3612, hsa-miR-3613-3p, hsa-miR-3613-5p, hsa-miR-3614-3p, hsa-miR-3614-5p, hsa-miR-3616-3p, hsa-miR-3617-5p, hsa-miR-362-3p, hsa-miR-362-5p, hsa-miR-3620-3p, hsa-miR-3622a-3p, hsa-miR-3622b-3p, hsa-miR-363-3p, hsa-miR-363-5p, hsa-miR-3646, hsa-miR-3650, hsa-miR-3651, hsa-miR-3652, hsa-miR-3658, hsa-miR-3659, hsa-miR-365a-5p,
hsa-miR-365b-5p, hsa-miR-3662, hsa-miR-3664-5p, hsa-miR-3665, hsa-miR-3666, hsa-miR-3667-3p, hsa-miR-3668, hsa-miR-367-3p, hsa-miR-3672, hsa-miR-3675-3p, hsa-miR-3678-3p, hsa-miR-3679-5p, hsa-miR-3681-3p, hsa-miR-3682-3p, hsa-miR-3684, hsa-miR-3686, hsa-miR-3688-3p, hsa-miR-3689a-3p, hsa-miR-3689a-5p, hsa-miR-3689b-3p, hsa-miR-3689b-5p, hsa-miR-3689c, hsa-miR-3689d, hsa-miR-3689e, hsa-miR-3689f,
hsa-miR-369-3p, hsa-miR-3692-3p, hsa-miR-370-3p, hsa-miR-3714, hsa-miR-371a-3p, hsa-miR-371a-5p, hsa-miR-371b-5p, hsa-miR-372-3p, hsa-miR-372-5p, hsa-miR-373-3p, hsa-miR-373-5p, hsa-miR-374a-3p, hsa-miR-374a-5p, hsa-miR-374b-3p, hsa-miR-374b-5p, hsa-miR-374c-3p, hsa-miR-375-3p, hsa-miR-376a-5p, hsa-miR-376c-3p, hsa-miR-377-3p, hsa-miR-377-5p, hsa-miR-378a-3p, hsa-miR-378a-5p, hsa-miR-378b, hsa-miR-378c,
hsa-miR-378d, hsa-miR-378e, hsa-miR-378f, hsa-miR-378h, hsa-miR-378i, hsa-miR-378j, hsa-miR-379-3p, hsa-miR-379-5p, hsa-miR-380-3p, hsa-miR-381-3p, hsa-miR-382-3p, hsa-miR-382-5p, hsa-miR-383-3p, hsa-miR-383-5p, hsa-miR-3908, hsa-miR-3910, hsa-miR-3913-5p, hsa-miR-3916, hsa-miR-3919, hsa-miR-3924, hsa-miR-3925-3p, hsa-miR-3926, hsa-miR-3927-3p, hsa-miR-3929, hsa-miR-3934-5p,
hsa-miR-3938, hsa-miR-3941, hsa-miR-3942-3p, hsa-miR-3942-5p, hsa-miR-3944-5p, hsa-miR-3976, hsa-miR-3977, hsa-miR-410-3p, hsa-miR-411-3p, hsa-miR-422a, hsa-miR-423-3p, hsa-miR-423-5p, hsa-miR-424-5p, hsa-miR-425-3p, hsa-miR-425-5p, hsa-miR-4252, hsa-miR-4257, hsa-miR-4259, hsa-miR-4260, hsa-miR-4262, hsa-miR-4263, hsa-miR-4266, hsa-miR-4267, hsa-miR-4269, hsa-miR-4270,
hsa-miR-4271, hsa-miR-4272, hsa-miR-4273, hsa-miR-4276, hsa-miR-4279, hsa-miR-4280, hsa-miR-4282, hsa-miR-4284, hsa-miR-4286, hsa-miR-4287, hsa-miR-4289, hsa-miR-429, hsa-miR-4292, hsa-miR-4293, hsa-miR-4295, hsa-miR-4297, hsa-miR-4306, hsa-miR-4307, hsa-miR-4308, hsa-miR-4310, hsa-miR-4316, hsa-miR-432-5p, hsa-miR-4323, hsa-miR-4324, hsa-miR-4325,
hsa-miR-4326, hsa-miR-433-3p, hsa-miR-4418, hsa-miR-4424, hsa-miR-4426, hsa-miR-4430, hsa-miR-4432, hsa-miR-4433a-3p, hsa-miR-4433a-5p, hsa-miR-4433b-3p, hsa-miR-4433b-5p, hsa-miR-4434, hsa-miR-4436b-3p, hsa-miR-4438, hsa-miR-4441, hsa-miR-4443, hsa-miR-4445-5p, hsa-miR-4446-3p, hsa-miR-4447, hsa-miR-4448, hsa-miR-4451, hsa-miR-4453, hsa-miR-4457, hsa-miR-4458, hsa-miR-4463,
hsa-miR-4464, hsa-miR-4465, hsa-miR-4469, hsa-miR-4470, hsa-miR-4472, hsa-miR-4474-5p, hsa-miR-4476, hsa-miR-4478, hsa-miR-448, hsa-miR-4482-3p, hsa-miR-4483, hsa-miR-4484, hsa-miR-4485-5p, hsa-miR-4486, hsa-miR-4487, hsa-miR-4488, hsa-miR-4492, hsa-miR-4495, hsa-miR-4497, hsa-miR-4498, hsa-miR-4499, hsa-miR-449a, hsa-miR-449b-5p, hsa-miR-449c-3p, hsa-miR-449c-5p,
hsa-miR-4500, hsa-miR-4503, hsa-miR-4504, hsa-miR-4505, hsa-miR-4508, hsa-miR-4509, hsa-miR-450a-1-3p, hsa-miR-450a-2-3p, hsa-miR-4510, hsa-miR-4514, hsa-miR-4516, hsa-miR-4517, hsa-miR-4519, hsa-miR-451a, hsa-miR-451b, hsa-miR-452-3p, hsa-miR-452-5p, hsa-miR-4520-2-3p, hsa-miR-4520-3p, hsa-miR-4522, hsa-miR-4524a-5p, hsa-miR-4524b-3p, hsa-miR-4524b-5p, hsa-miR-4525, hsa-miR-4528,
hsa-miR-4529-3p, hsa-miR-4529-5p, hsa-miR-4530, hsa-miR-4531, hsa-miR-4533, hsa-miR-4536-5p, hsa-miR-4537, hsa-miR-4538, hsa-miR-454-3p, hsa-miR-455-3p, hsa-miR-4632-5p, hsa-miR-4635, hsa-miR-4638-3p, hsa-miR-4638-5p, hsa-miR-4641, hsa-miR-4642, hsa-miR-4643, hsa-miR-4644, hsa-miR-4646-3p, hsa-miR-4647, hsa-miR-4649-3p, hsa-miR-4649-5p, hsa-miR-4650-3p, hsa-miR-4650-5p, hsa-miR-4651,
hsa-miR-4655-3p, hsa-miR-466, hsa-miR-4661-3p, hsa-miR-4662a-3p, hsa-miR-4662a-5p, hsa-miR-4662b, hsa-miR-4664-5p, hsa-miR-4665-5p, hsa-miR-4666a-3p, hsa-miR-4666a-5p, hsa-miR-4666b, hsa-miR-4667-3p, hsa-miR-4667-5p, hsa-miR-4668-3p, hsa-miR-4668-5p, hsa-miR-4670-3p, hsa-miR-4672, hsa-miR-4676-3p, hsa-miR-4677-3p, hsa-miR-4677-5p, hsa-miR-4678, hsa-miR-4679, hsa-miR-4682, hsa-miR-4683, hsa-miR-4684-3p,
hsa-miR-4684-5p, hsa-miR-4685-3p, hsa-miR-4685-5p, hsa-miR-4688, hsa-miR-4690-3p, hsa-miR-4691-3p, hsa-miR-4691-5p, hsa-miR-4692, hsa-miR-4694-3p, hsa-miR-4694-5p, hsa-miR-4695-5p, hsa-miR-4697-3p, hsa-miR-4697-5p, hsa-miR-4698, hsa-miR-4699-3p, hsa-miR-4699-5p, hsa-miR-4700-5p, hsa-miR-4701-3p, hsa-miR-4703-5p, hsa-miR-4704-3p, hsa-miR-4705, hsa-miR-4707-3p, hsa-miR-4709-3p, hsa-miR-4710, hsa-miR-4711-3p,
hsa-miR-4712-3p, hsa-miR-4712-5p, hsa-miR-4714-3p, hsa-miR-4714-5p, hsa-miR-4715-5p, hsa-miR-4716-3p, hsa-miR-4716-5p, hsa-miR-4717-3p, hsa-miR-4719, hsa-miR-4720-3p, hsa-miR-4721, hsa-miR-4722-3p, hsa-miR-4722-5p, hsa-miR-4723-3p, hsa-miR-4723-5p, hsa-miR-4725-3p, hsa-miR-4725-5p, hsa-miR-4726-3p, hsa-miR-4728-5p, hsa-miR-4729, hsa-miR-4731-3p, hsa-miR-4731-5p, hsa-miR-4733-3p, hsa-miR-4733-5p, hsa-miR-4735-3p,
hsa-miR-4735-5p, hsa-miR-4736, hsa-miR-4738-3p, hsa-miR-4739, hsa-miR-4740-3p, hsa-miR-4742-5p, hsa-miR-4743-5p, hsa-miR-4744, hsa-miR-4748, hsa-miR-4750-3p, hsa-miR-4753-3p, hsa-miR-4755-5p, hsa-miR-4756-3p, hsa-miR-4756-5p, hsa-miR-4757-5p, hsa-miR-4758-3p, hsa-miR-4760-3p, hsa-miR-4760-5p, hsa-miR-4761-5p, hsa-miR-4762-5p, hsa-miR-4763-3p, hsa-miR-4763-5p, hsa-miR-4764-5p, hsa-miR-4766-3p, hsa-miR-4768-5p,
hsa-miR-4770, hsa-miR-4772-3p, hsa-miR-4772-5p, hsa-miR-4775, hsa-miR-4776-3p, hsa-miR-4777-3p, hsa-miR-4777-5p, hsa-miR-4778-3p, hsa-miR-4779, hsa-miR-4781-3p, hsa-miR-4782-3p, hsa-miR-4784, hsa-miR-4786-3p, hsa-miR-4786-5p, hsa-miR-4787-5p, hsa-miR-4789-3p, hsa-miR-4789-5p, hsa-miR-4790-3p, hsa-miR-4791, hsa-miR-4793-3p, hsa-miR-4793-5p, hsa-miR-4794, hsa-miR-4795-3p, hsa-miR-4795-5p, hsa-miR-4796-3p,
hsa-miR-4797-5p, hsa-miR-4799-5p, hsa-miR-4800-3p, hsa-miR-4801, hsa-miR-4802-3p, hsa-miR-4804-5p, hsa-miR-483-3p, hsa-miR-483-5p, hsa-miR-484, hsa-miR-485-3p, hsa-miR-485-5p, hsa-miR-486-3p, hsa-miR-487a-3p, hsa-miR-487b-3p, hsa-miR-488-5p, hsa-miR-491-3p, hsa-miR-491-5p, hsa-miR-494-3p, hsa-miR-495-3p, hsa-miR-495-5p, hsa-miR-496, hsa-miR-497-3p, hsa-miR-497-5p, hsa-miR-498-5p, hsa-miR-499a-3p,
hsa-miR-499a-5p, hsa-miR-499b-3p, hsa-miR-5000-5p, hsa-miR-5001-3p, hsa-miR-5001-5p, hsa-miR-5003-5p, hsa-miR-5006-3p, hsa-miR-5007-3p, hsa-miR-5008-5p, hsa-miR-500a-3p, hsa-miR-500a-5p, hsa-miR-500b-3p, hsa-miR-500b-5p, hsa-miR-5010-3p, hsa-miR-5010-5p, hsa-miR-5011-5p, hsa-miR-503-5p, hsa-miR-504-5p, hsa-miR-505-3p, hsa-miR-505-5p, hsa-miR-506-3p, hsa-miR-506-5p, hsa-miR-508-3p, hsa-miR-508-5p, hsa-miR-5088-3p,
hsa-miR-5089-3p, hsa-miR-5089-5p, hsa-miR-509-3-5p, hsa-miR-509-3p, hsa-miR-509-5p, hsa-miR-5090, hsa-miR-5094, hsa-miR-510-5p, hsa-miR-5100, hsa-miR-511-3p, hsa-miR-512-3p, hsa-miR-512-5p, hsa-miR-513b-3p, hsa-miR-513b-5p, hsa-miR-513c-5p, hsa-miR-514a-3p, hsa-miR-514a-5p, hsa-miR-514b-3p, hsa-miR-514b-5p, hsa-miR-515-3p, hsa-miR-515-5p, hsa-miR-516a-5p, hsa-miR-516b-5p, hsa-miR-5186, hsa-miR-5189-5p,
hsa-miR-518c-3p, hsa-miR-518c-5p, hsa-miR-518d-5p, hsa-miR-518e-5p, hsa-miR-518f-5p, hsa-miR-5190, hsa-miR-5192, hsa-miR-5193, hsa-miR-5196-3p, hsa-miR-5197-3p, hsa-miR-5197-5p, hsa-miR-519a-3p, hsa-miR-519a-5p, hsa-miR-519b-3p, hsa-miR-519b-5p, hsa-miR-519c-3p, hsa-miR-519c-5p, hsa-miR-519d-3p, hsa-miR-519d-5p, hsa-miR-519e-3p, hsa-miR-519e-5p, hsa-miR-520a-3p, hsa-miR-520a-5p, hsa-miR-520b-3p, hsa-miR-520c-3p,
hsa-miR-520c-5p, hsa-miR-520d-3p, hsa-miR-520e-3p, hsa-miR-520g-3p, hsa-miR-520h, hsa-miR-522-3p, hsa-miR-522-5p, hsa-miR-523-5p, hsa-miR-525-5p, hsa-miR-526a-5p, hsa-miR-526b-3p, hsa-miR-526b-5p, hsa-miR-532-5p, hsa-miR-539-3p, hsa-miR-539-5p, hsa-miR-541-3p, hsa-miR-542-3p, hsa-miR-543, hsa-miR-544a, hsa-miR-544b, hsa-miR-545-3p, hsa-miR-548a-3p, hsa-miR-548a-5p, hsa-miR-548aa, hsa-miR-548ab,
hsa-miR-548ac, hsa-miR-548ad-5p, hsa-miR-548ae-3p, hsa-miR-548ae-5p, hsa-miR-548ag, hsa-miR-548ah-3p, hsa-miR-548ah-5p, hsa-miR-548ai, hsa-miR-548aj-3p, hsa-miR-548aj-5p, hsa-miR-548ak, hsa-miR-548am-3p, hsa-miR-548am-5p, hsa-miR-548an, hsa-miR-548ao-5p, hsa-miR-548ap-3p, hsa-miR-548ap-5p, hsa-miR-548aq-3p, hsa-miR-548aq-5p, hsa-miR-548ar-3p, hsa-miR-548ar-5p, hsa-miR-548as-3p, hsa-miR-548as-5p, hsa-miR-548at-5p, hsa-miR-548au-3p,
hsa-miR-548au-5p, hsa-miR-548av-3p, hsa-miR-548aw, hsa-miR-548ax, hsa-miR-548ay-5p, hsa-miR-548az-3p, hsa-miR-548az-5p, hsa-miR-548b-3p, hsa-miR-548b-5p, hsa-miR-548ba, hsa-miR-548bb-3p, hsa-miR-548bb-5p, hsa-miR-548c-3p, hsa-miR-548c-5p, hsa-miR-548d-3p, hsa-miR-548d-5p, hsa-miR-548e-3p, hsa-miR-548e-5p, hsa-miR-548f-3p, hsa-miR-548f-5p, hsa-miR-548g-3p, hsa-miR-548g-5p, hsa-miR-548h-3p, hsa-miR-548h-5p, hsa-miR-548i,
hsa-miR-548j-3p, hsa-miR-548j-5p, hsa-miR-548m, hsa-miR-548n, hsa-miR-548o-5p, hsa-miR-548s, hsa-miR-548t-3p, hsa-miR-548t-5p, hsa-miR-548w, hsa-miR-548x-3p, hsa-miR-548x-5p, hsa-miR-548y, hsa-miR-548z, hsa-miR-550a-3p, hsa-miR-550b-2-5p, hsa-miR-550b-3p, hsa-miR-552-3p, hsa-miR-552-5p, hsa-miR-556-5p, hsa-miR-5572, hsa-miR-558, hsa-miR-5580-3p, hsa-miR-5581-5p, hsa-miR-5582-3p, hsa-miR-5583-3p,
hsa-miR-5583-5p, hsa-miR-5584-3p, hsa-miR-5584-5p, hsa-miR-5586-3p, hsa-miR-5587-3p, hsa-miR-5587-5p, hsa-miR-5589-3p, hsa-miR-5589-5p, hsa-miR-559, hsa-miR-5590-3p, hsa-miR-5590-5p, hsa-miR-5591-3p, hsa-miR-561-3p, hsa-miR-564, hsa-miR-567, hsa-miR-568, hsa-miR-5680, hsa-miR-5681b, hsa-miR-5682, hsa-miR-5683, hsa-miR-5685, hsa-miR-5688, hsa-miR-5690, hsa-miR-5692a, hsa-miR-5692b,
hsa-miR-5692c, hsa-miR-5693, hsa-miR-5694, hsa-miR-5695, hsa-miR-5696, hsa-miR-5697, hsa-miR-5698, hsa-miR-5699-5p, hsa-miR-570-3p, hsa-miR-570-5p, hsa-miR-5700, hsa-miR-5701, hsa-miR-5702, hsa-miR-5703, hsa-miR-571, hsa-miR-576-3p, hsa-miR-576-5p, hsa-miR-577, hsa-miR-578, hsa-miR-5787, hsa-miR-579-3p, hsa-miR-580-3p, hsa-miR-581, hsa-miR-582-3p, hsa-miR-586,
hsa-miR-587, hsa-miR-589-3p, hsa-miR-589-5p, hsa-miR-590-3p, hsa-miR-592, hsa-miR-597-5p, hsa-miR-598-5p, hsa-miR-599, hsa-miR-603, hsa-miR-605-5p, hsa-miR-607, hsa-miR-6074, hsa-miR-6076, hsa-miR-6077, hsa-miR-6078, hsa-miR-608, hsa-miR-6083, hsa-miR-6086, hsa-miR-6088, hsa-miR-6089, hsa-miR-610, hsa-miR-612, hsa-miR-6126, hsa-miR-6127, hsa-miR-6129,
hsa-miR-6130, hsa-miR-6133, hsa-miR-6134, hsa-miR-615-3p, hsa-miR-616-5p, hsa-miR-619-5p, hsa-miR-620, hsa-miR-621, hsa-miR-622, hsa-miR-623, hsa-miR-624-3p, hsa-miR-625-3p, hsa-miR-625-5p, hsa-miR-627-3p, hsa-miR-629-3p, hsa-miR-633, hsa-miR-637, hsa-miR-638, hsa-miR-640, hsa-miR-641, hsa-miR-642a-5p, hsa-miR-642b-5p, hsa-miR-643, hsa-miR-646, hsa-miR-647,
hsa-miR-6499-3p, hsa-miR-6499-5p, hsa-miR-650, hsa-miR-6500-3p, hsa-miR-6502-3p, hsa-miR-6504-3p, hsa-miR-6505-5p, hsa-miR-6506-5p, hsa-miR-6507-3p, hsa-miR-6507-5p, hsa-miR-6508-5p, hsa-miR-6509-3p, hsa-miR-6509-5p, hsa-miR-651-3p, hsa-miR-651-5p, hsa-miR-6510-3p, hsa-miR-6511a-3p, hsa-miR-6511a-5p, hsa-miR-6511b-3p, hsa-miR-6512-3p, hsa-miR-6513-5p, hsa-miR-6514-3p, hsa-miR-6515-3p, hsa-miR-6516-3p, hsa-miR-6516-5p,
hsa-miR-653-5p, hsa-miR-654-5p, hsa-miR-655-5p, hsa-miR-656-3p, hsa-miR-658, hsa-miR-659-3p, hsa-miR-660-3p, hsa-miR-660-5p, hsa-miR-661, hsa-miR-663a, hsa-miR-664a-5p, hsa-miR-664b-3p, hsa-miR-665, hsa-miR-668-3p, hsa-miR-670-3p, hsa-miR-670-5p, hsa-miR-6715b-3p, hsa-miR-6715b-5p, hsa-miR-6716-5p, hsa-miR-6720-5p, hsa-miR-6721-5p, hsa-miR-6722-3p, hsa-miR-6727-3p, hsa-miR-6729-5p, hsa-miR-6731-5p,
hsa-miR-6732-5p, hsa-miR-6733-5p, hsa-miR-6734-3p, hsa-miR-6735-5p, hsa-miR-6736-3p, hsa-miR-6736-5p, hsa-miR-6737-5p, hsa-miR-6739-3p, hsa-miR-6739-5p, hsa-miR-6740-3p, hsa-miR-6741-3p, hsa-miR-6742-3p, hsa-miR-6743-3p, hsa-miR-6743-5p, hsa-miR-6744-3p, hsa-miR-6745, hsa-miR-6746-5p, hsa-miR-6747-3p, hsa-miR-6747-5p, hsa-miR-6748-5p, hsa-miR-6749-3p, hsa-miR-6750-3p, hsa-miR-6750-5p, hsa-miR-6751-5p, hsa-miR-6752-5p,
hsa-miR-6754-5p, hsa-miR-6755-5p, hsa-miR-6756-5p, hsa-miR-6757-3p, hsa-miR-6758-3p, hsa-miR-6758-5p, hsa-miR-6759-5p, hsa-miR-6760-3p, hsa-miR-6760-5p, hsa-miR-6761-3p, hsa-miR-6761-5p, hsa-miR-6763-3p, hsa-miR-6763-5p, hsa-miR-6764-5p, hsa-miR-6765-3p, hsa-miR-6765-5p, hsa-miR-6766-3p, hsa-miR-6766-5p, hsa-miR-6768-3p, hsa-miR-6769a-3p, hsa-miR-6769a-5p, hsa-miR-6769b-3p, hsa-miR-6769b-5p, hsa-miR-6770-5p, hsa-miR-6771-3p,
hsa-miR-6771-5p, hsa-miR-6775-3p, hsa-miR-6775-5p, hsa-miR-6776-3p, hsa-miR-6776-5p, hsa-miR-6778-3p, hsa-miR-6778-5p, hsa-miR-6779-5p, hsa-miR-6780a-5p, hsa-miR-6780b-5p, hsa-miR-6781-3p, hsa-miR-6781-5p, hsa-miR-6782-5p, hsa-miR-6783-3p, hsa-miR-6784-3p, hsa-miR-6784-5p, hsa-miR-6785-5p, hsa-miR-6787-3p, hsa-miR-6788-5p, hsa-miR-6790-3p, hsa-miR-6791-3p, hsa-miR-6791-5p, hsa-miR-6792-3p, hsa-miR-6793-3p, hsa-miR-6793-5p,
hsa-miR-6794-5p, hsa-miR-6797-3p, hsa-miR-6797-5p, hsa-miR-6798-5p, hsa-miR-6799-5p, hsa-miR-6802-3p, hsa-miR-6803-3p, hsa-miR-6803-5p, hsa-miR-6805-5p, hsa-miR-6806-5p, hsa-miR-6807-3p, hsa-miR-6807-5p, hsa-miR-6808-3p, hsa-miR-6808-5p, hsa-miR-6809-3p, hsa-miR-6811-3p, hsa-miR-6812-5p, hsa-miR-6815-3p, hsa-miR-6817-3p, hsa-miR-6819-3p, hsa-miR-6819-5p, hsa-miR-6821-3p, hsa-miR-6821-5p, hsa-miR-6822-5p, hsa-miR-6825-5p,
hsa-miR-6826-3p, hsa-miR-6827-3p, hsa-miR-6829-3p, hsa-miR-6831-5p, hsa-miR-6832-3p, hsa-miR-6833-3p, hsa-miR-6834-5p, hsa-miR-6835-3p, hsa-miR-6835-5p, hsa-miR-6836-3p, hsa-miR-6837-5p, hsa-miR-6838-3p, hsa-miR-6838-5p, hsa-miR-6839-5p, hsa-miR-6840-3p, hsa-miR-6842-3p, hsa-miR-6842-5p, hsa-miR-6844, hsa-miR-6845-3p, hsa-miR-6847-5p, hsa-miR-6849-3p, hsa-miR-6850-3p, hsa-miR-6851-5p, hsa-miR-6852-5p, hsa-miR-6853-3p,
hsa-miR-6855-5p, hsa-miR-6856-5p, hsa-miR-6859-5p, hsa-miR-6860, hsa-miR-6862-3p, hsa-miR-6864-3p, hsa-miR-6864-5p, hsa-miR-6865-3p, hsa-miR-6866-3p, hsa-miR-6867-3p, hsa-miR-6868-3p, hsa-miR-6868-5p, hsa-miR-6869-5p, hsa-miR-6870-3p, hsa-miR-6870-5p, hsa-miR-6871-3p, hsa-miR-6873-3p, hsa-miR-6873-5p, hsa-miR-6874-3p, hsa-miR-6875-5p, hsa-miR-6876-5p, hsa-miR-6877-3p, hsa-miR-6878-3p, hsa-miR-6878-5p, hsa-miR-6879-3p,
hsa-miR-6879-5p, hsa-miR-6880-3p, hsa-miR-6880-5p, hsa-miR-6882-3p, hsa-miR-6882-5p, hsa-miR-6883-5p, hsa-miR-6884-5p, hsa-miR-6888-3p, hsa-miR-6888-5p, hsa-miR-6890-3p, hsa-miR-6890-5p, hsa-miR-6891-5p, hsa-miR-6892-3p, hsa-miR-6893-3p, hsa-miR-6893-5p, hsa-miR-6894-3p, hsa-miR-6894-5p, hsa-miR-7-1-3p, hsa-miR-7-2-3p, hsa-miR-7-5p, hsa-miR-708-5p, hsa-miR-7106-5p, hsa-miR-7107-5p, hsa-miR-7108-3p, hsa-miR-7109-3p,
hsa-miR-7110-3p, hsa-miR-7110-5p, hsa-miR-7111-3p, hsa-miR-7111-5p, hsa-miR-7112-3p, hsa-miR-7112-5p, hsa-miR-7113-3p, hsa-miR-7113-5p, hsa-miR-7114-5p, hsa-miR-7150, hsa-miR-7151-3p, hsa-miR-7152-5p, hsa-miR-7153-5p, hsa-miR-7154-3p, hsa-miR-7155-5p, hsa-miR-7156-5p, hsa-miR-7157-5p, hsa-miR-7160-5p, hsa-miR-7162-3p, hsa-miR-718, hsa-miR-744-3p, hsa-miR-744-5p, hsa-miR-7515, hsa-miR-758-3p, hsa-miR-759,
hsa-miR-760, hsa-miR-762, hsa-miR-764, hsa-miR-765, hsa-miR-766-3p, hsa-miR-766-5p, hsa-miR-767-5p, hsa-miR-770-5p, hsa-miR-7703, hsa-miR-7843-3p, hsa-miR-7843-5p, hsa-miR-7845-5p, hsa-miR-7847-3p, hsa-miR-7848-3p, hsa-miR-7850-5p, hsa-miR-7852-3p, hsa-miR-7854-3p, hsa-miR-7976, hsa-miR-7977, hsa-miR-8052, hsa-miR-8055, hsa-miR-8061, hsa-miR-8063, hsa-miR-8067, hsa-miR-8070,
hsa-miR-8071, hsa-miR-8073, hsa-miR-8074, hsa-miR-8076, hsa-miR-8084, hsa-miR-8085, hsa-miR-8086, hsa-miR-8087, hsa-miR-8089, hsa-miR-8485, hsa-miR-873-3p, hsa-miR-873-5p, hsa-miR-874-3p, hsa-miR-874-5p, hsa-miR-876-3p, hsa-miR-876-5p, hsa-miR-877-3p, hsa-miR-877-5p, hsa-miR-885-5p, hsa-miR-887-3p, hsa-miR-887-5p, hsa-miR-888-5p, hsa-miR-889-3p, hsa-miR-889-5p, hsa-miR-891a-3p,
hsa-miR-891a-5p, hsa-miR-891b, hsa-miR-892b, hsa-miR-892c-3p, hsa-miR-9-5p, hsa-miR-92a-1-5p, hsa-miR-92a-2-5p, hsa-miR-92a-3p, hsa-miR-92b-3p, hsa-miR-93-3p, hsa-miR-93-5p, hsa-miR-934, hsa-miR-935, hsa-miR-937-5p, hsa-miR-939-3p, hsa-miR-939-5p, hsa-miR-940, hsa-miR-942-3p, hsa-miR-942-5p, hsa-miR-943, hsa-miR-944, hsa-miR-95-5p, hsa-miR-9500, hsa-miR-96-5p, hsa-miR-98-3p,
hsa-miR-98-5p, hsa-miR-99a-5p, hsa-miR-99b-5p

microRNA set: cellular response to hypoxia (GO:0071456)
